PSME4
Homo sapiens, miEAA, NPInter precursor

microRNAs (3):
hsa-mir-196a-2, hsa-mir-98, hsa-mir-1303
